GO term: protein import into peroxisome matrix, translocation
Species: Macaca mulatta
Database: Gene Ontology annotations
Description: The process in which proteins are moved across the peroxisomal membrane into the matrix. It is likely that the peroxisome targeting sequence receptor remains associated with cargo proteins during translocation.
Identifier: GO:0016561
Synonyms: peroxisome matrix protein import, translocation; protein translocation during peroxisome matrix protein import; protein translocation during protein import into peroxisome matrix; protein translocation during protein transport into peroxisome matrix; protein transport into peroxisome matrix, translocation
Parent terms: is a intracellular protein transmembrane transport; part of protein import into peroxisome matrix
Aspect: biological process
Evidence codes: IBA biological aspect of ancestor; IEA electronic annotation

Genes annotated directly (4):
- PEX5L (peroxisomal biogenesis factor 5 like): involved in, IBA
- PEX6 (peroxisomal biogenesis factor 6): involved in, IEA
- PEX14 (peroxisomal biogenesis factor 14): involved in, IEA
- PEX13 (peroxisomal biogenesis factor 13): involved in, IEA
